Disease: EAR, PATELLA, SHORT STATURE SYNDROME
Species: Homo sapiens
Database: DisGeNET, all sources
UMLS: C1868684
Class: Disease or Syndrome

Score 0.3 or more (7):
- ORC1 (origin recognition complex subunit 1)
- CDT1 (chromatin licensing and DNA replication factor 1)
- GMNN (geminin DNA replication inhibitor)
- CDC6 (cell division cycle 6)
- ORC6 (origin recognition complex subunit 6)
- ORC4 (origin recognition complex subunit 4)
- CDC45 (cell division cycle 45)

Score 0.1 to 0.3 (1):
- BMP5 (bone morphogenetic protein 5)

Score below 0.1, mostly text-mined (70):
- DRD2 (dopamine receptor D2)
- SLC6A3 (solute carrier family 6 member 3)
- CYP2D6 (cytochrome P450 family 2 subfamily D member 6 (gene/pseudogene))
- COMT (catechol-O-methyltransferase)
- MTOR (mechanistic target of rapamycin kinase)
- MCM5 (minichromosome maintenance complex component 5)
- MYH9 (myosin heavy chain 9)
- MAPK1 (mitogen-activated protein kinase 1)
- PSEN1 (presenilin 1)
- RBP4 (retinol binding protein 4)
- TLR4 (toll like receptor 4)
- ACHE (acetylcholinesterase (Yt blood group))
- ACTB (actin beta)
- ACTG1 (actin gamma 1)
- APOE (apolipoprotein E)
- ASPH (aspartate beta-hydroxylase)
- BRCA2 (BRCA2 DNA repair associated)
- BSG (basigin (Ok blood group))
- CD2 (CD2 molecule)
- COL1A1 (collagen type I alpha 1 chain)
- CRP (C-reactive protein)
- CCN2 (cellular communication network factor 2)
- DRD3 (dopamine receptor D3)
- EPHB2 (EPH receptor B2)
- FANCD2 (FA complementation group D2)
- FASN (fatty acid synthase)
- FOXM1 (forkhead box M1)
- GNAS (GNAS complex locus)
- GRIK3 (glutamate ionotropic receptor kainate type subunit 3)
- HTR2A (5-hydroxytryptamine receptor 2A)
- IL6 (interleukin 6)
- IL10 (interleukin 10)
- INSR (insulin receptor)
- ITPR1 (inositol 1,4,5-trisphosphate receptor type 1)
- LEP (leptin)
- CYP4F3 (cytochrome P450 family 4 subfamily F member 3)
- LY6E (lymphocyte antigen 6 family member E)
- LYZ (lysozyme)
- MAOB (monoamine oxidase B)
- MCM2 (minichromosome maintenance complex component 2)
- ATXN3 (ataxin 3)
- NOS2 (nitric oxide synthase 2)
- PAEP (progestagen associated endometrial protein)
- SERPINE1 (serpin family E member 1)
- PIK3CA (phosphatidylinositol-4,5-bisphosphate 3-kinase catalytic subunit alpha)
- PIK3CG (phosphatidylinositol-4,5-bisphosphate 3-kinase catalytic subunit gamma)
- PLA2G4A (phospholipase A2 group IVA)
- PRKACG (protein kinase cAMP-activated catalytic subunit gamma)
- PRKCA (protein kinase C alpha)
- MAPK3 (mitogen-activated protein kinase 3)
- PTH (parathyroid hormone)
- RELA (RELA proto-oncogene, NF-kB subunit)
- RGS2 (regulator of G protein signaling 2)
- ATXN2 (ataxin 2)
- SLC18A2 (solute carrier family 18 member A2)
- SOD1 (superoxide dismutase 1)
- SYT1 (synaptotagmin 1)
- TGFB1 (transforming growth factor beta 1)
- TNF (tumor necrosis factor)
- VEGFA (vascular endothelial growth factor A)
- PDPN (podoplanin)
- POSTN (periostin)
- CHEK2 (checkpoint kinase 2)
- PLCB1 (phospholipase C beta 1)
- SIRT1 (sirtuin 1)
- ORC3 (origin recognition complex subunit 3)
- DISC1 (DISC1 scaffold protein)
- CLEC7A (C-type lectin domain containing 7A)
- GORASP1 (golgi reassembly stacking protein 1)
- WNK1 (WNK lysine deficient protein kinase 1)
